GO term: inositol metabolic process
Species: Escherichia coli K-12
Database: Gene Ontology annotations
Description: The chemical reactions and pathways involving inositol, 1,2,3,4,5,6-cyclohexanehexol, a growth factor for animals and microorganisms.
Identifier: GO:0006020
Synonyms: inositol metabolism; vitamin Bh metabolic process; vitamin Bh metabolism
Parent terms: is a polyol metabolic process
Child terms with annotated genes: inositol catabolic process (1)
Aspect: biological process
Evidence codes: IBA biological aspect of ancestor

Genes annotated directly (1):
- suhB (Nus factor SuhB): involved in, IBA

Further genes annotated to more specific terms (1):
yhiJ
